Organism: Gallus gallus
Source: miRDB v6.0
Method: targets predicted by MirTarget, scored from 50 to 100; a score above 80 is most likely real

Predicted targets, score 80 to 90 (101):
- MAPK10 (mitogen-activated protein kinase 10)
- TLCD3A (TLC domain containing 3A)
- IL18 (interleukin 18)
- GTPBP1 (GTP binding protein 1)
- SNED1 (sushi, nidogen and EGF like domains 1)
- FAM210A (family with sequence similarity 210 member A)
- KCNH2 (potassium voltage-gated channel subfamily H member 2)
- ABTB1 (ankyrin repeat and BTB domain containing 1)
- BCL9 (BCL9 transcription coactivator)
- METTL4 (methyltransferase like 4)
- CKS1B (CDC28 protein kinase regulatory subunit 1B)
- KANSL3 (KAT8 regulatory NSL complex subunit 3)
- MAFK (MAF bZIP transcription factor K)
- ADAMTS14 (ADAM metallopeptidase with thrombospondin type 1 motif 14)
- CFAP45 (cilia and flagella associated protein 45)
- MKNK2 (MAPK interacting serine/threonine kinase 2)
- GUCY1A2 (guanylate cyclase 1 soluble subunit alpha 2)
- GMPR2 (guanosine monophosphate reductase 2)
- ACSS1B (acyl-CoA synthetase short chain family member 1B)
- TBLX1 (transducin beta like X1)
- GAB2 (GRB2 associated binding protein 2)
- RBM15 (RNA binding motif protein 15)
- UCN3 (urocortin 3)
- PACSIN1 (protein kinase C and casein kinase substrate in neurons 1)
- AKAP6 (A-kinase anchoring protein 6)
- RIT2 (Ras like without CAAX 2)
- AP2B1 (adaptor related protein complex 2 beta 1 subunit)
- RAB6A (RAB6A, member RAS oncogene family)
- KCNIP1 (potassium voltage-gated channel interacting protein 1)
- TEX264 (testis expressed 264)
- GRSF1 (G-rich RNA sequence binding factor 1)
- SCUBE3 (signal peptide, CUB domain and EGF like domain containing 3)
- PDPR (pyruvate dehydrogenase phosphatase regulatory subunit)
- SUPT3H (SPT3 homolog, SAGA and STAGA complex)
- LAT2 (linker for activation of T cells family member 2)
- TTYH3 (tweety family member 3)
- CTNNA1 (catenin alpha 1)
- UBASH3A (ubiquitin associated and SH3 domain containing A)
- ZCRB1 (zinc finger CCHC-type and RNA binding motif containing 1)
- KDM7A (lysine demethylase 7A)
- HDLBP (high density lipoprotein binding protein)
- RNF166 (ring finger protein 166)
- KCNJ4 (Potassium inwardly rectifying channel subfamily J member 4)
- MLLT1 (MLLT1, super elongation complex subunit)
- ATP2B4 (ATPase plasma membrane Ca2+ transporting 4)
- PSD3 (pleckstrin and Sec7 domain containing 3)
- WASF3L (WASP family member 3 like)
- SMUG1 (single-strand-selective monofunctional uracil-DNA glycosylase 1)
- SF3B4 (splicing factor 3b subunit 4)
- FOXN4 (forkhead box N4)
- LINGO1 (leucine rich repeat and Ig domain containing 1)
- SAMD11 (sterile alpha motif domain containing 11)
- TBC1D22B (TBC1 domain family member 22B)
- ALDH3B1 (aldehyde dehydrogenase 3 family member B1)
- HTR2B (5-hydroxytryptamine receptor 2B)
- PFKFB3 (6-phosphofructo-2-kinase/fructose-2,6-biphosphatase 3)
- NF2 (neurofibromin 2)
- FAM78A (family with sequence similarity 78 member A)
- BMF (Bcl2 modifying factor)
- NAV2 (neuron navigator 2)
- LOC107054798 (translation initiation factor IF-2-like)
- CBP2J1 (corneous beta protein family 2 subfamily J member 1)
- SEC22C (SEC22 homolog C, vesicle trafficking protein)
- MOCOS (molybdenum cofactor sulfurase)
- CEBPG (CCAAT/enhancer binding protein gamma)
- REEP2 (receptor accessory protein 2)
- MTSS1L (MTSS1L, I-BAR domain containing)
- CIMIP1 (ciliary microtubule inner protein 1)
- BAG2 (BAG cochaperone 2)
- CECR1 (cat eye syndrome chromosome region, candidate 1)
- DOT1L (DOT1 like histone lysine methyltransferase)
- PPP2R5D (protein phosphatase 2 regulatory subunit B'delta)
- E2F4 (E2F transcription factor 4)
- ONECUT2 (one cut homeobox 2)
- SLC35D1 (solute carrier family 35 member D1)
- SYNPO2 (synaptopodin 2)
- ARID2 (AT-rich interaction domain 2)
- PSMF1 (proteasome inhibitor subunit 1)
- CCNYL1 (cyclin Y like 1)
- AGAP1 (ArfGAP with GTPase domain, ankyrin repeat and PH domain 1)
- PEX5 (peroxisomal biogenesis factor 5)
- DOCK7 (dedicator of cytokinesis 7)
- SLC24A4 (solute carrier family 24 member 4)
- CLIP1 (CAP-Gly domain containing linker protein 1)
- LSAMP (limbic system-associated membrane protein)
- LOC101750112 (polyketide synthase PksM-like)
- LYPD6 (LY6/PLAUR domain containing 6)
- SOX12 (SRY-box 12)
- PRDM16 (PR/SET domain 16)
- STIM2 (stromal interaction molecule 2)
- TP53INP2 (tumor protein p53 inducible nuclear protein 2)
- PITPNM2 (phosphatidylinositol transfer protein membrane associated 2)
- PJA2 (praja ring finger ubiquitin ligase 2)
- SCARF2 (scavenger receptor class F member 2)
- URM1 (ubiquitin related modifier 1)
- NRG1 (neuregulin 1)
- IDO2 (indoleamine 2,3-dioxygenase 2)
- ELFN1 (extracellular leucine rich repeat and fibronectin type III domain containing 1)
- PPP2R5E (protein phosphatase 2 regulatory subunit B'epsilon)
- MAP1S (microtubule associated protein 1S)
- ARNT2 (aryl hydrocarbon receptor nuclear translocator 2)

Predicted targets, score 90 to 100 (31):
ADCY7, ADCY9, ANGPTL7, BRK1, CAMK1D, CCND3, CHRDL1, DIPK1C, FAM222B, GPATCH1, HMGA1, HNF1B, KBTBD13, LAMTOR1, LGALSL2, MC3R, NEUROD4, NTRK3, PDYN, PXK, RPUSD1, SHISA6, SLC26A9, SLC36A1, SMYD3,
SOGA1, SPOPL, TFEB, TFIP11, UNC5B, ZNF703

Transcript models since retired from RefSeq, score 80 or more (77):
- NM_001030913
- NM_001031607
- XM_001234990
- XM_003642656
- XM_003643274
- XM_003643584
- XM_003643586
- XM_004938330
- XM_004939071
- XM_004941321
- XM_004944781
- XM_015275362
- XM_015275602
- XM_015276535
- XM_015276629
- XM_015276643
- XM_015278663
- XM_015278743
- XM_015279208
- XM_015279211
- XM_015279212
- XM_015280411
- XM_015281210
- XM_015281666
- XM_015282061
- XM_015284514
- XM_015285443
- XM_015287039
- XM_015287560
- XM_015287564
- XM_015287565
- XM_015287604
- XM_015287605
- XM_015287606
- XM_015287892
- XM_015288579
- XM_015289359
- XM_015289870
- XM_015289871
- XM_015290911
- XM_015291127
- XM_015291128
- XM_015291129
- XM_015291130
- XM_015291131
- XM_015291132
- XM_015291134
- XM_015291135
- XM_015291136
- XM_015291139
- XM_015291140
- XM_015291143
- XM_015291145
- XM_015291146
- XM_015291525
- XM_015291915
- XM_015292406
- XM_015293471
- XM_015293612
- XM_015293613
- XM_015293614
- XM_015295223
- XM_015295758
- XM_015295759
- XM_015295760
- XM_015298736
- XM_015298948
- XM_015298949
- XM_015298950
- XM_015298952
- XM_015298966
- XM_015299196
- XM_015299495
- XM_015299764
- XM_416971
- XM_418493
- XM_422416

microRNA: gga-miR-4732-5p
